ZNF549 (zinc finger protein 549)
Homo sapiens, ChEA3 tissue library, hematopoietic

Content: genes co-expressed with the factor in samples of this tissue

Co-expressed genes (300):
ZNF33BP1, KRTDAP, ATP5MC1P3, AQP4, AC104651.3, RP11-438N5.4, DDX18P1, ACTG1P1, LLPHP2, PDCL3P5, RP11-451H23.1, EOGT, RP11-777B9.1, LAYN, RP11-342L8.2, RP11-712L6.8, LBHD1, RP11-434D2.10, WRN, KRT18P5, RP4-654H19.2, KCNIP1, OR1L1, SLC28A2, CLDN22,
HMGB1P39, ZNF552, RP11-697H9.5, SNRPCP6, IQANK1, CHST6, ATXN2, GGT6, CTD-2666L21.2, DRAXIN, GABRA3, SLC29A4, RP3-399J4.4, MOGAT3, PRKN, MOBP, PRELID3A, ADAM29, ALG1L10P, ANGPTL3, TCF23, KRT18P31, SLC30A2, RP11-143N13.4, CCDC198,
TMEM130, SYNPO2L, TACC2, CNKSR3, DNAL1, RP11-325P15.2, CA5A, NPHP3, ARHGEF26, MYT1L, PCDHB13, YWHAQP5, KCTD19, LHFPL5, SCN5A, PDE4C, RP11-82H13.2, OR1J2, CCDC27, ZNF843, LRRD1, GLB1L3, SAMD5, GEMIN8P4, RP11-153F5.3,
ATP6V0D2, PSMD10P2, RIMS2, AKR1D1, NPFFR1, SSTR2, RSL24D1P2, ABCB5, RP11-484L7.1, BCO2, PIGR, ZNF969P, RP1-296G17.3, AMD1P4, STAC2, DDX25, CTC-543D15.1, A1BG, WTIP, HAMP, CA6, SH2D3A, CLCN2, AC073065.3, P2RX5-TAX1BP3,
SYP, KCNK3, HOXA2, DCAF12L2, SULT2A1, STRA6, ZNF382, RP11-296O14.2, BPHL, ARHGEF4, SLC1A2, CEP126, PCDHA5, TBC1D26, CA14, CTRC, FBXO27, AC108868.3, SCIN, RPS11P5, SLC60A2, SLC7A14, DACT3, NDUFB5P2, GALR1,
RP11-382D8.5, SLC1A6, RPS14P4, CCR4, HERC2P9, ZFP42, FGFR2, IL17RD, GTF2IRD2, HAP1, ZNF483, SCRG1, CFAP74, CYP17A1, MYH7B, PRSS27, PPP5D1P, LRRC74B, PTGR2, DOCK8-AS1, RP11-454F8.2, CIBAR1P2, EFCAB12, ONECUT3, XKR9,
SLC16A10, KIR3DX1, LRRC74BNL, TLCD2, C2orf92, RPL21P119, RERG, TSPAN16, CPT1C, RPL23AP55, GREB1, PCDHGB8P, RP11-278L15.7, PLA2G4C, FABP5P4, BEND2, RP11-244E17.1, EHHADH, ATP7B, SVOP, AC016712.1, DENND2A, TFAP4, PLPP2, RNF207,
RP13-383K5.4, RNF222, ZNF793, AC109631.1, SLC6A4, SUMO2P12, USHBP1, CEACAM19, NPHP1, PCDHB1, MIR9-1HG, TTYH1, OTUD6A, RP11-15G8.1, MS4A10, GALNT16, CCDC40, AL354828.1, PGBD5, BCAS4, SLC51A, CYP1A2, RBM22P2, CATSPERB, HERC2P8,
LARP6, TSPAN10, DISP2, SRSF6, PCDHGA8, RFTN2, OR13I1P, AC009967.3, LASP1NB, GCNT2, CHRNB4, TINCR, ZNF383, FUT2, RP5-859M6.1, MAS1, ZNF850, ACBD7, TMPRSS11BNL, HERC2P5, ZNF716, FER1L4, C3orf70, CELA2A, RAPGEF4,
ALDH1L1, MAPT, ADRB3, CCDC38, GTF2IRD1, DBP, PTK6, HNRNPCP7, GALNT9, INKA2, CYP4F8, EEF1A1P13, RP1-34L19.1, BNIP3P28, FBXW10, BMPR1A, PRR19, ARHGAP8, ASB18, IQCF3, TYRO3, C1QTNF6, RND1, NANOG, MCMDC2,
POPDC1, AC138517.6, EXPH5, TTC16, RRP15, KSR2, ST8SIA1, Z97634.3, LYRM7, TERB1, FLJ42102, SLC24A2, ODAPH, GSTT4, PAK4, AC110926.4, ALDH8A1, AKR1C1, MOCS3, IGHVII-20-3, STRC, OR2T8, CELA3B, PROSER3, NOTO,
CLDN20, SLC52A1, ZFP57, DUSP28, GTF2H5, ZBTB8B, KCNJ5, C9orf85, RP11-483G21.3, CHST5, KLC3, TMPRSS4, SRGAP3, ZNF19, TRPV3, AKAP6, ADAMTS4, HCAR1, FER1L5, BSND, ZNF774, AS3MT, RP11-713H12.2, PRR27, MAST1
